RAD51C (Homo sapiens): relations recorded in MSigDB transcription factor motif sets

RAD51C has its expression controlled by ATF2; ATF3; CREB1; E4F1; JUN; PAX3.